microRNA set: regulation of cilium beat frequency involved in ciliary motility (GO:0060296)
Species: Homo sapiens
Database: miEAA, GO Annotations indirect mature

microRNAs (86):
- hsa-miR-1-3p
- hsa-miR-127-5p
- hsa-miR-129-5p
- hsa-miR-140-3p
- hsa-miR-142-5p
- hsa-miR-186-5p
- hsa-miR-192-5p
- hsa-miR-203a-3p
- hsa-miR-204-5p
- hsa-miR-2053
- hsa-miR-211-5p
- hsa-miR-215-5p
- hsa-miR-221-3p
- hsa-miR-222-3p
- hsa-miR-224-3p
- hsa-miR-29b-3p
- hsa-miR-302a-3p
- hsa-miR-302b-3p
- hsa-miR-302c-3p
- hsa-miR-302d-3p
- hsa-miR-302e
- hsa-miR-3124-3p
- hsa-miR-3133
- hsa-miR-3180-5p
- hsa-miR-335-5p
- hsa-miR-340-5p
- hsa-miR-3680-3p
- hsa-miR-3692-3p
- hsa-miR-372-3p
- hsa-miR-373-3p
- hsa-miR-374c-3p
- hsa-miR-376c-3p
- hsa-miR-377-3p
- hsa-miR-382-5p
- hsa-miR-412-3p
- hsa-miR-4287
- hsa-miR-4307
- hsa-miR-4311
- hsa-miR-4317
- hsa-miR-432-5p
- hsa-miR-433-3p
- hsa-miR-4469
- hsa-miR-450b-5p
- hsa-miR-4639-3p
- hsa-miR-4651
- hsa-miR-4685-3p
- hsa-miR-4691-5p
- hsa-miR-4694-3p
- hsa-miR-4778-3p
- hsa-miR-507
- hsa-miR-508-3p
- hsa-miR-510-3p
- hsa-miR-513b-3p
- hsa-miR-519a-3p
- hsa-miR-519b-3p
- hsa-miR-519c-3p
- hsa-miR-520a-3p
- hsa-miR-520a-5p
- hsa-miR-520b-3p
- hsa-miR-520c-3p
- hsa-miR-520d-3p
- hsa-miR-520e-3p
- hsa-miR-522-3p
- hsa-miR-525-5p
- hsa-miR-541-3p
- hsa-miR-557
- hsa-miR-5590-3p
- hsa-miR-5701
- hsa-miR-6079
- hsa-miR-608
- hsa-miR-616-3p
- hsa-miR-654-5p
- hsa-miR-671-5p
- hsa-miR-6721-5p
- hsa-miR-6754-3p
- hsa-miR-6756-5p
- hsa-miR-6766-5p
- hsa-miR-6782-5p
- hsa-miR-6792-3p
- hsa-miR-6828-5p
- hsa-miR-6837-3p
- hsa-miR-6867-3p
- hsa-miR-7113-3p
- hsa-miR-7154-5p
- hsa-miR-8087
- hsa-miR-92a-3p
